protein-DNA complex assembly
Arabidopsis thaliana, Gene Ontology annotations

The aggregation, arrangement and bonding together of proteins and DNA molecules to form a protein-DNA complex.

Identifier: GO:0065004
Synonyms: DNA-protein complex assembly
Parent terms: is a protein-containing complex assembly; is a protein-DNA complex organization
Child terms with annotated genes: DNA recombinase assembly (3); nucleotide-excision repair, preincision complex assembly (3); nucleosome assembly (36); transcription preinitiation complex assembly (26); DNA replication preinitiation complex assembly (3)
Aspect: biological process
Evidence codes: IDA direct assay

Genes annotated directly (1):
- BARD1 (breast cancer associated RING 1): involved in, IDA PMID:18591352

Further genes annotated to more specific terms (71):
- AT3G09360 (Cyclin/Brf1-like TBP-binding protein)
- PBRP (plant-specific TFIIB-related protein)
- AT3G57370 (Cyclin family protein)
- AT3G45930 (Histone superfamily protein)
- TRB1 (telomere repeat binding factor 1)
- AT1G54230 (Winged helix-turn-helix transcription repressor DNA-binding protein)
- NAP1;4 (nucleosome assembly protein1;4)
- RAD51 (RAS associated with diabetes protein 51)
- FKBP53 (FK506 BINDING PROTEIN 53)
- AT1G54260 (winged-helix DNA-binding transcription factor family protein)
- AT3G18310 (TATA box-binding protein associated factor RNA polymerase I subunit C)
- DMC1 (DNA repair (Rad51) family protein)
- HON4 (winged-helix DNA-binding transcription factor family protein)
- HAF01 (HAC13 protein (HAC13))
- TFIIB (transcription factor IIB)
- AT4G37860 (SPT2 chromatin protein)
- MEE12 (maternal effect embryo arrest 12)
- AT4G37210 (Tetratricopeptide repeat (TPR)-like superfamily protein)
- AT4G24440 (transcription initiation factor IIA gamma chain / TFIIA-gamma (TFIIA-S))
- RAD51C (RAS associated with diabetes protein 51C)
- AT1G07660 (Histone superfamily protein)
- AT1G07820 (Histone superfamily protein)
- HIS4 (histone H4)
- HAF2 (histone acetyltransferase of the TAFII250 family 2)
- TAFII21 (TATA binding protein associated factor 21kDa subunit)
- AT3G13940 (DNA binding / DNA-directed RNA polymerase)
- AT5G59690 (Histone superfamily protein)
- TAF7 (TBP-associated factor 7)
- AT2G30620 (winged-helix DNA-binding transcription factor family protein)
- AT1G17520 (Homeodomain-like/winged-helix DNA-binding family protein)
- TAF6B (TBP-ASSOCIATED FACTOR 6B)
- HIS1-3 (histone H1-3)
- HIRA (histone chaperone HIRA-like protein)
- CDC45 (cell division cycle 45)
- AT1G12400 (Nucleotide excision repair, TFIIH, subunit TTDA)
- CDT1B (CDT1-like protein B)
- AT1G30455 (cyclin/Brf1-like TBP-binding domain-containing protein)
- CDT1A (CDT1-like protein A)
- AT5G08780 (winged-helix DNA-binding transcription factor family protein)
- AT1G72740 (Homeodomain-like/winged-helix DNA-binding family protein)
- FAS1 (chromatin assembly factor-1 (FASCIATA1) (FAS1))
- NAP1;3 (nucleosome assembly protein 1;3)
- AT3G53730 (Histone superfamily protein)
- HON5 (high mobility group A5)
- ERCC1 (nucleotide repair protein)
- TAF12 (TBP-associated factor 12)
- AT1G62886 (Nucleotide excision repair, TFIIH, subunit TTDA)
- AT1G54240 (winged-helix DNA-binding transcription factor family protein)
- EER4 (Transcription initiation factor TFIID subunit A)
- AT5G59970 (Histone superfamily protein)
- AT1G06760 (winged-helix DNA-binding transcription factor family protein)
- AT3G10330 (Cyclin-like family protein)
- AT1G42615 (TATA box-binding protein associated factor RNA polymerase I subunit B)
- TRB3 (telomere repeat binding factor 3)
- AT4G39160 (Homeodomain-like superfamily protein)
- NRP1
- HMGA (high mobility group A)
- TAF11 (TBP-associated factor 11)
- TAFII59 (TATA BOX ASSOCIATED FACTOR II 59)
- MEE65 (Cyclin/Brf1-like TBP-binding protein)
- AT4G10680 (transcription factor IIB (TFIIB) family protein)
- AT2G45100 (Cyclin/Brf1-like TBP-binding protein)
- NAP1;2 (nucleosome assembly protein 1;2)
- NAP1;1 (nucleosome assembly protein1;1)
- TAF11b (TBP-associated factor 11B)
- AT3G46320 (Histone superfamily protein)
- AT2G22720 (SPT2 chromatin protein)
- NRP2 (NAP1-related protein 2)
- pBRP2 (Cyclin-like family protein)
- TRB2 (Homeodomain-like/winged-helix DNA-binding family protein)
- FAS2 (Transducin/WD40 repeat-like superfamily protein)
